GO term: acylglycerol kinase activity
Species: Homo sapiens
Database: Gene Ontology annotations
Description: Catalysis of the reaction: ATP + acylglycerol = ADP + acyl-sn-glycerol 3-phosphate.
Identifier: GO:0047620
Parent terms: is a kinase activity; is a phosphotransferase activity, alcohol group as acceptor
Aspect: molecular function
Evidence codes: IBA biological aspect of ancestor; IDA direct assay; IEA electronic annotation

Genes annotated directly (2):
- AGK (acylglycerol kinase): enables, IDA PMID:15939762; IEA; IBA
- DGKA (diacylglycerol kinase alpha): enables, IEA
